negative regulation of hydrogen peroxide-mediated programmed cell death
Gallus gallus, Gene Ontology annotations

Any process that stops, prevents or reduces the frequency, rate or extent of hydrogen peroxide-mediated programmed cell death.

Identifier: GO:1901299
Synonyms: down regulation of hydrogen peroxide-mediated programmed cell death; down-regulation of hydrogen peroxide-mediated programmed cell death; downregulation of hydrogen peroxide-mediated programmed cell death
Parent terms: is a negative regulation of programmed cell death; is a regulation of hydrogen peroxide-mediated programmed cell death
Regulates: negatively regulates hydrogen peroxide-mediated programmed cell death
Child terms with annotated genes: negative regulation of intrinsic apoptotic signaling pathway in response to hydrogen peroxide (3)
Aspect: biological process
Evidence codes: IEA electronic annotation

Genes annotated directly (1):
- HGF (hepatocyte growth factor): involved in, IEA

Further genes annotated to more specific terms (3):
RACK1 PINK1 PARK7
